THIQ
Homo sapiens, Probes & Drugs

Targets (4):
- MC4R (melanocortin 4 receptor): agonist; biochemical pActivity 8.9; cellular pActivity 8.24
- MC5R (melanocortin 5 receptor): biochemical pActivity 6.13; cellular pActivity 6.07
- MC1R (melanocortin 1 receptor): biochemical pActivity 5.54; cellular pActivity 5.84
- MC3R (melanocortin 3 receptor): biochemical pActivity 5.6; cellular pActivity 6.12
